microRNA: hsa-miR-548o-3p
Species: Homo sapiens
Database: ENCORI (starBase), predicted sites supported by Argonaute CLIP-seq

Targets (2173):
AAK1, AASDHPPT, ABCC1, ABCC5, ABCE1, ABHD10, ABHD17B, ABHD17C, ABHD2, ABI2, ABI3BP, AC008695.1, AC015813.2, AC021087.5, AC067968.1, AC068831.6, AC092143.1, AC099850.2, AC116366.1, AC120057.2, AC132217.2, AC244197.3, ACADSB, ACKR3, ACOX1,
ACSL1, ACSL3, ACSL4, ACSL5, ACSS2, ACTB, ACTG1, ACTN2, ACTN4, ACTR10, ACTR2, ACTR3, ACVR2A, ACVR2B, ADAM10, ADAM19, ADAM9, ADAMTS4, ADAMTS5, ADAR, ADARB1, ADAT1, ADCY2, ADCYAP1R1, ADD1,
ADGRG6, ADIPOR2, ADSS2, AEN, AFDN, AFF1, AFF3, AFF4, AGFG1, AGFG2, AGGF1, AGO1, AGO3, AGPAT5, AGPS, AHNAK, AICDA, AIF1L, AIRIM, AKAP11, AKAP12, AKAP13, AKAP9, AKIRIN1, AKR1B1,
AL135905.2, AL136295.4, AL138752.2, AL139260.3, ALAD, ALDH1A1, ALDH1A2, ALDH1A3, ALG11, ALG2, ALKBH5, ALS2, ALYREF, AMD1, AMER2, AMFR, AMMECR1, AMOTL2, AMPD2, AMPH, ANAPC11, ANK3, ANKLE2, ANKRD13A, ANKRD28,
ANKRD50, ANKRD52, ANLN, ANO7, ANP32E, ANTXR2, AP1G1, AP2A1, AP3M1, AP3S1, AP4E1, AP5B1, APAF1, APH1A, APLP2, APOLD1, APP, APPBP2, AR, ARF1, ARF4, ARF5, ARF6, ARFGAP3, ARFGEF2,
ARHGAP12, ARHGAP19, ARHGAP21, ARHGAP29, ARHGEF12, ARHGEF18, ARHGEF7, ARID1A, ARID2, ARID3A, ARID4B, ARID5B, ARIH1, ARK2N, ARL10, ARL4A, ARL4C, ARL5B, ARL6IP1, ARL6IP5, ARL6IP6, ARL8B, ARMC8, ARMCX3, ARMH3,
ARNT, ARPC1A, ARPC2, ARPC5, ARPP19, ARRDC3, ARRDC4, ARSB, ASAP1, ASAP2, ASB1, ASH1L, ASXL2, ATF2, ATF6, ATF7IP, ATG12, ATG14, ATL2, ATL3, ATM, ATN1, ATP13A3, ATP2A2, ATP2B1,
ATP2B4, ATP6AP2, ATP6V0E1, ATP6V1A, ATP6V1B2, ATP6V1C1, ATP9A, ATRX, ATXN1, ATXN7, ATXN7L3B, AVL9, AXIN2, AZIN1, B3GALNT1, B3GLCT, B4GALT1, B4GALT5, B4GALT6, BAALC, BAG2, BAG4, BBX, BCL11B, BCL2,
BCL2L1, BCL2L11, BCL2L2-PABPN1, BCL7A, BCLAF1, BCOR, BEX4, BICD1, BIRC5, BMI1, BMP4, BMPR1A, BMPR2, BNC2, BNIP2, BPNT2, BRPF3, BRSK2, BRWD1, BTAF1, BTBD3, BTRC, BUB3, BZW1, C18orf54,
C1GALT1, C1orf198, C1orf52, C21orf91, C2CD2, C2orf69, C3orf52, C4orf46, C5orf22, C6orf120, C6orf62, C6orf89, C8orf33, C9orf40, CA12, CACUL1, CACYBP, CADPS2, CALCRL, CALD1, CALM1, CALM3, CALR, CAMK2D, CAMSAP1,
CAMSAP2, CAMTA1, CANT1, CANX, CAP2, CAPN7, CAPZA1, CARHSP1, CASP3, CASP7, CASP8, CASZ1, CBFB, CBL, CBLB, CBLL1, CBLN2, CBX3, CBX5, CBX6, CCDC117, CCDC25, CCDC50, CCDC93, CCL7,
CCM2, CCNA2, CCND1, CCND2, CCNE1, CCNE2, CCNG2, CCNJ, CCNT2, CCP110, CCSAP, CCSER2, CCT6A, CD109, CD151, CD2AP, CD44, CD46, CD47, CD58, CD59, CD81, CD83, CD9, CD93,
CD99L2, CDC25B, CDC37L1, CDC42, CDC42BPA, CDC42EP3, CDC42SE1, CDC42SE2, CDC50A, CDCA4, CDH1, CDH20, CDH5, CDK12, CDK14, CDK17, CDK2, CDK2AP1, CDK6, CDKN1B, CDR2, CDS1, CDV3, CDYL, CDYL2,
CEBPA, CELF1, CELF2, CELSR2, CEMIP, CEMIP2, CENPF, CENPU, CEP192, CEP55, CEP57, CEP85L, CEP97, CERK, CERS2, CFL2, CGGBP1, CHCHD3, CHD6, CHD9, CHERP, CHIC1, CHL1, CHMP1B, CHMP2B,
CHMP3, CHMP5, CHORDC1, CHSY1, CHSY3, CLASP2, CLCC1, CLDN1, CLIC4, CLIP1, CLIP4, CLK4, CLN8, CLNS1A, CLOCK, CLTC, CMBL, CMTM6, CMTR2, CNNM1, CNOT11, CNOT12, CNOT4, CNOT6, CNOT7,
COBLL1, COIL, COL12A1, COL13A1, COL1A2, COL4A5, COL6A1, COPS5, COQ2, CORO1C, COTL1, COX7A2L, CPD, CPEB2, CPEB3, CPEB4, CPLANE1, CPOX, CPS1, CPSF2, CR2, CREB3L2, CREBBP, CREBRF, CREBZF,
CRK, CRKL, CRTAP, CSGALNACT2, CSNK1A1, CSNK1D, CSNK1E, CSNK1G3, CSRNP3, CTDSP2, CTDSPL2, CTNNB1, CTSD, CUL3, CUL4A, CUL4B, CUX1, CXCL11, CXCL5, CYBB, CYCS, CYLD, CYP26B1, DAB2, DAG1,
DAPK1, DARS2, DCAF10, DCAF12, DCAF7, DCLRE1B, DCP1A, DCP2, DCPH1, DCTN4, DCUN1D1, DCUN1D4, DDHD1, DDI2, DDIT4, DDX17, DDX18, DDX21, DDX3X, DDX3Y, DDX6, DEGS1, DENND11, DENND1A, DENND4B,
DENND4C, DENND5A, DEPDC1B, DERL1, DGCR2, DGKE, DHCR24, DHFR, DHX15, DHX33, DIAPH1, DICER1, DIDO1, DIP2B, DIXDC1, DLAT, DLC1, DLG2, DMD, DMPK, DNAJA2, DNAJB4, DNAJB6, DNAJC10, DNAJC13,
DNAJC21, DNAJC27, DNAJC8, DNAJC9, DNM3, DOCK4, DPP8, DPY19L1, DPY19L3, DPYSL2, DPYSL3, DR1, DSC2, DSN1, DST, DSTYK, DTD2, DTNA, DUSP7, DUT, DYNLL1, DYNLL2, DYNLT1, DYNLT3, DYRK1A,
DYRK1B, DYRK2, E2F2, EAF1, ECE1, EDC3, EDEM1, EEF1E1, EEF2K, EFCAB14, EFNA5, EFNB2, EFR3A, EGFR, EHD4, EHF, EID1, EID3, EIF1AD, EIF1AX, EIF1B, EIF2AK1, EIF2S3, EIF3I, EIF3J,
EIF3L, EIF4A1, EIF4A2, EIF4B, EIF4E, EIF4E2, EIF4EBP2, EIF4G2, ELAVL1, ELF3, ELK3, ELL2, ELMO2, ELOVL5, EMC10, EML4, EMP1, EMSY, ENC1, ENO1, ENPP4, EPAS1, EPB41, EPHA2, EPHA3,
EPHB4, EPM2AIP1, ERAP1, ERCC6L, ERGIC1, ERH, ERI1, ERO1A, ESYT1, ETNK1, ETS1, ETS2, ETV3, EVI5, EXOC1, EXOC2, EXOC4, EXOC5, EXOC8, EZH2, F11R, F2RL1, F3, FAABTP, FADD,
FAF2, FAM107B, FAM111A, FAM120A, FAM13B, FAM162A, FAM168A, FAM169A, FAM171B, FAM177A1, FAM199X, FAM222B, FAM241A, FAM24B, FAM43A, FAM81A, FAM91A1, FAR1, FASTK, FAT3, FBXL3, FBXL5, FBXO11, FBXO21, FBXO22,
FBXO28, FBXO30, FBXO45, FBXO8, FBXW2, FCF1, FCHSD2, FCRLA, FEM1B, FGD4, FGF2, FHIP2A, FITM2, FKBP4, FKBP9, FLNA, FLNB, FLRT2, FLT1, FMR1, FN1, FN3KRP, FNBP1L, FNDC3A, FNDC3B,
FNIP1, FOSL2, FOXJ3, FOXK1, FOXK2, FOXO1, FOXP1, FOXRED2, FRMD4A, FRMD6, FRS2, FSD1L, FST, FSTL1, FUBP1, FUBP3, FYB1, FYTTD1, FZD3, FZD4, FZD5, FZD6, GABARAP, GABARAPL1, GABRA2,
GABRA4, GANAB, GAR1, GASK1B, GATAD2B, GATD1, GCC2, GCLC, GDI1, GET1, GFPT1, GFRA1, GHITM, GIGYF2, GINS1, GIT1, GIT2, GJA1, GJC1, GLCCI1, GLI3, GLIS3, GLOD4, GLUL, GMEB2,
GMFB, GNA12, GNA13, GNAQ, GNB1, GNB4, GNG2, GNL3L, GNPTAB, GOLGA3, GOLGA7, GOLIM4, GOLM2, GOLPH3, GON4L, GOPC, GORASP2, GOSR1, GPATCH8, GPBP1, GPC4, GPCPD1, GPM6A, GPM6B, GPR132,
GPR137B, GPR176, GPR180, GPR27, GPRC5A, GPX8, GRAMD2B, GRB10, GRB2, GRK5, GRK6, GRPEL2, GRSF1, GSE1, GSK3B, GTF2E1, GTF3C4, GUCY1A2, H1-0, H2AZ1, H2AZ2, HACE1, HAPSTR1, HAS2, HAUS2,
HBEGF, HBS1L, HCCS, HCFC1, HDAC2, HDGFL3, HDIP1, HDLBP, HECA, HECTD1, HECTD4, HEG1, HELLS, HELZ, HERC4, HHEX, HHIP, HIC2, HIF1A, HIF1AN, HIP1, HIPK1, HIPK3, HIVEP1, HMG20A,
HMGA2, HMGB1, HMGCR, HMGCS1, HMGN4, HNRNPA0, HNRNPA2B1, HNRNPC, HNRNPDL, HNRNPF, HNRNPH1, HNRNPH2, HNRNPH3, HNRNPK, HNRNPR, HNRNPU, HOXA10, HOXA9, HOXB7, HOXC8, HP1BP3, HPRT1, HSDL1, HSP90B1, HSPA13,
HSPA4, HTD2, HTR5A, HYCC1, HYCC2, ID3, ID4, IDH1, IDH2, IDS, IER2, IER3IP1, IER5, IGDCC3, IGF1R, IGF2, IGF2BP1, IKBIP, IKZF2, ILF2, ILKAP, IMPA1, ING5, INHBA, INO80D,
INPP4A, INPP5F, INPP5K, INSIG1, INSIG2, INSM1, INSR, INTS10, INTS6, IP6K2, IPMK, IPO11, IPO4, IPO9, IPPK, IQGAP1, IQSEC1, IQSEC2, IRAK2, IREB2, IRF2, IRF2BP2, IRF2BPL, IRF4, IRGQ,
IRS1, ISOC1, IST1, ITGA2, ITGA6, ITGAV, ITGB1, ITGB8, ITM2C, ITPKB, ITPRIP, ITPRIPL2, IVNS1ABP, JADE1, JADE2, JADE3, JAG1, JAK1, JARID2, JAZF1, JCAD, JMJD1C, JMY, JPH2, JPT2,
JUND, KANK1, KAT6A, KATNAL1, KBTBD6, KCNJ11, KCNJ2, KCNJ3, KCTD10, KCTD12, KCTD20, KCTD3, KDELR2, KDM2A, KDM2B, KDM3A, KDM5A, KDM7A, KHDRBS1, KHSRP, KIAA0232, KIAA0513, KIAA1191, KIAA1549L, KIAA2013,
KIF1A, KIF21A, KIF21B, KIF23, KIF2A, KIF3A, KIF3B, KIF3C, KLF11, KLF12, KLF15, KLF2, KLF3, KLF5, KLF6, KLF9, KLHL12, KLHL15, KLHL24, KLHL28, KLHL5, KLHL7, KMT2A, KMT2C, KMT2D,
KPNA3, KPNA4, KPNB1, KRAS, KRIT1, KTN1, L1CAM, L3MBTL3, LAMC1, LAMP1, LAMP2, LAMTOR1, LAMTOR5, LARP1, LARP4, LARP4B, LASP1, LATS2, LCLAT1, LCOR, LCP1, LDB2, LDB3, LDLR, LEPROTL1,
LHFPL2, LIFR, LIMCH1, LIMD1, LIPG, LMAN1, LMBR1, LMNB1, LNPEP, LNX2, LONP2, LPIN2, LPIN3, LPP, LRATD2, LRPPRC, LRRC47, LRRC58, LRRC59, LRRC7, LRRC70, LRRC8B, LSM14A, LSM4, LSM5,
LTAP1, LTBP1, LTN1, LUC7L3, LYRM7, LYSMD3, LZTS3, M6PR, MACIR, MAD2L1, MAF, MAFG, MAGED1, MAGEF1, MAGI2, MAL2, MAML1, MAML2, MAN1A1, MAN1A2, MANEA, MAP1B, MAP3K1, MAP3K2, MAP4,
MAP4K3, MAP4K4, MAPK14, MAPK1IP1L, MAPK9, MAPKAPK2, MARCHF5, MARCKS, MARK3, MAST4, MAT2A, MAT2B, MAX, MBNL1, MBNL2, MBNL3, MCL1, MCM3, MDFIC, MDM4, MEAF6, MEAK7, MECOM, MED1, MED13,
MED14, MED29, MED4, MEF2A, MEF2C, MEF2D, MEIS2, MESD, MET, METAP2, METTL16, MEX3A, MEX3B, MEX3C, MFAP3L, MFF, MFN1, MFN2, MGAT2, MIB1, MICOS10, MID1, MIDN, MIEF1, MIER3,
MIMS2, MIS12, MKI67, MKLN1, MKNK2, MKRN1, MLEC, MLLT1, MLLT10, MMGT1, MMP14, MN1, MOB1B, MON1B, MON2, MORC3, MPDZ, MRFAP1, MRFAP1L1, MRPL19, MRPL20, MRPL32, MRPL49, MRPS18A, MRPS26,
MSANTD3-TMEFF1, MSI2, MSL2, MSMO1, MSRB3, MTA2, MTAP, MTF2, MTFR1, MTMR3, MTMR9, MTOR, MTPN, MTR, MTURN, MTX3, MXRA7, MYADM, MYBL1, MYCBP, MYCN, MYD88, MYH10, MYH9, MYLK,
MYNN, MYO6, MYZAP, N4BP1, N4BP2, NAA15, NAA16, NABP1, NACC2, NADK, NADK2, NAP1L5, NAV2, NBEA, NBN, NCALD, NCAM2, NCK1, NCK2, NCKAP1, NCKIPSD, NCOA2, NCOA6, NDFIP2, NDST1,
NDUFA9, NEBL, NECAB1, NECAP1, NECTIN2, NEDD4L, NEK7, NET1, NETO2, NEXMIF, NF1, NF2, NFAT5, NFIA, NFIB, NHLRC2, NHLRC3, NIBAN2, NID1, NIN, NIPA1, NIPSNAP1, NKAPD1, NKD1, NLK,
NLN, NNT, NOL11, NOL6, NOLC1, NOP14, NOTCH2, NOVA1, NPAS2, NPAS3, NPDC1, NPLOC4, NPR3, NPTN, NPTX1, NPTXR, NR2F2, NR3C1, NR3C2, NRARP, NRAS, NRBP1, NRIP1, NRP1, NRP2,
NRXN2, NRXN3, NSD2, NSD3, NSMAF, NSUN4, NSUN5, NUAK2, NUCKS1, NUCLEOLIN, NUDT21, NUFIP2, NUP153, NUP160, NUP50, NUP58, NUS1, NXPE3, OAT, OAZ2, OCRL, ODC1, OGT, OLR1, ONECUT2,
ORMDL1, OSBPL8, OTUD3, OTUD4, OTUD6B, OTULIN, OXR1, OXSR1, PABIR2, PABPC3, PABPC4, PABPC4L, PABPN1, PACSIN1, PAFAH1B1, PAFAH1B2, PAG1, PAIP1, PALM2AKAP2, PALS2, PAM, PANK1, PANK3, PAPOLA, PAPOLG,
PAPSS1, PARP1, PARVA, PAWR, PAX9, PAXBP1, PBRM1, PBXIP1, PCBD2, PCBP1, PCDHGA1, PCDHGA10, PCDHGA11, PCDHGA12, PCDHGA2, PCDHGA3, PCDHGA4, PCDHGA5, PCDHGA6, PCDHGA7, PCDHGA8, PCDHGA9, PCDHGB1, PCDHGB2, PCDHGB3,
PCDHGB4, PCDHGB5, PCDHGB6, PCDHGB7, PCDHGC3, PCDHGC4, PCDHGC5, PCGF5, PCMTD1, PCNP, PCNX1, PCSK1, PDCD4, PDCD6, PDCD6IP, PDCD7, PDCL3, PDE3A, PDE4B, PDIA5, PDLIM1, PDLIM5, PDP1, PDS5A, PDS5B,
PDZD8, PEA15, PEAK1, PECAM1, PEDS1, PEDS1-UBE2V1, PEG10, PEG3, PELI1, PELI2, PERP, PEX13, PEX5L, PGAP1, PGM1, PGM2L1, PGRMC1, PGRMC2, PHACTR4, PHAX, PHF2, PHF21A, PHF3, PHF6, PHIP,
PHLDA1, PHLDB2, PHLPP1, PHLPP2, PHYHIPL, PI15, PIGG, PIGK, PIGN, PIK3R1, PIK3R3, PIKFYVE, PIM1, PIP4K2B, PIP4P2, PIP5K1C, PITPNB, PKIA, PLCB1, PLEKHA1, PLEKHA2, PLEKHA3, PLEKHA8, PLEKHB2, PLEKHF2,
PLOD2, PLPP2, PLPP3, PLPPR2, PLS3, PLXNA1, PLXNA2, PMAIP1, PMM2, PMP2, PNRC1, PNRC2, PODXL, POFUT1, POGLUT3, POLE3, POLR1E, POLR1F, POLR1G, PON2, POT1, POU2AF1, POU2F1, POU4F1, PPARA,
PPARGC1B, PPIG, PPIL4, PPM1B, PPM1G, PPM1H, PPP1CB, PPP1CC, PPP1R12A, PPP1R12B, PPP1R2, PPP1R9B, PPP2CA, PPP2R1B, PPP2R5A, PPP3CA, PPP3R1, PPP4R2, PPP4R3A, PPP6C, PPP6R1, PPP6R3, PPTC7, PRC1, PRCC,
PRDM15, PRDM4, PRDX3, PRELID3B, PRKAA1, PRKAA2, PRKAB2, PRKACA, PRKACB, PRKAG2, PRKAR1A, PRKCB, PRKDC, PRNP, PROX1, PRP4K, PRPF19, PRPF38A, PRPF39, PRR13, PRRC1, PRRC2C, PRTG, PRUNE1, PRXL2B,
PSAP, PSD, PSIP1, PSMA4, PSMB1, PSMC2, PSMD1, PSMD11, PSMD5, PSMF1, PSPH, PTAR1, PTBP1, PTBP3, PTCH1, PTEN, PTGER3, PTGER4, PTK2, PTP4A1, PTP4A2, PTPA, PTPN11, PTPRA, PTPRD,
PTPRF, PTPRG, PTPRJ, PUM1, PURA, PURB, PWWP2A, PXN, PXYLP1, PYGL, QKI, QNG1, R3HDM2, RAB10, RAB11FIP2, RAB12, RAB14, RAB18, RAB1A, RAB22A, RAB31, RAB35, RAB39A, RAB3IP, RAB5B,
RAB7A, RAB8A, RABEP1, RABGAP1, RABGGTB, RAC1, RAD17, RAD23A, RAD23B, RAD50, RAD54B, RAI14, RALGAPB, RALGPS2, RAN, RANBP2, RANBP6, RANBP9, RAP1B, RAP2A, RAPGEF5, RAPGEF6, RAPH1, RASEF, RASGRP3,
RASSF2, RASSF3, RASSF5, RBAK, RBBP4, RBBP5, RBBP6, RBFOX1, RBFOX2, RBM12, RBM17, RBM26, RBM33, RBM38, RBM39, RBM45, RBMS1, RBPJ, RBSN, RC3H1, RC3H2, RCBTB1, RCC1, RCHY1, RDH10,
RDH11, RDX, REEP3, RELN, REPS1, RER1, REST, RETREG1, RETSAT, REV3L, RFC3, RFC4, RFK, RFLNB, RFX7, RHBDL3, RHOA, RHOB, RHOBTB3, RHOT1, RIC8A, RICTOR, RIDA, RIF1, RIMOC1,
RIT1, RMI2, RMND5A, RNF11, RNF114, RNF13, RNF138, RNF144A, RNF144B, RNF19A, RNF2, RNF213, RNF217, RNF38, RNF4, RNF8, RNPS1, RO60, ROBO1, ROBO4, RORA, RPL15, RPL27A, RPL37, RPN1,
RPN2, RPP14, RPRD1B, RPRD2, RPRM, RPRML, RPS27L, RPS6KA2, RPS6KA3, RREB1, RRM2, RRM2B, RRP1B, RSAD2, RSRP1, RTL10, RTL6, RTL8C, RTN1, RTN3, RUBCNL, RUNX1, RUNX1T1, RYBP, S100A14,
SACK1D, SAMD10, SAMD8, SART3, SASS6, SBNO1, SC5D, SCAF11, SCAF4, SCAMP1, SCAMP4, SCARB2, SCD, SCD5, SCN3B, SCO1, SCRN1, SDC1, SDE2, SDF4, SEC14L1, SEC23A, SEC23B, SEC24A, SEC24D,
SEC61A1, SEC62, SEC63, SECISBP2L, SEH1L, SEL1L, SELENOF, SELENOI, SEMA6A, SEMA6B, SEPTIN10, SEPTIN11, SEPTIN2, SEPTIN7, SERBP1, SERINC1, SERP1, SERPINB9, SERPINH1, SERTAD2, SESN3, SESTD1, SETD1A, SETD1B, SETD2,
SETD7, SF1, SF3B1, SF3B3, SFMBT2, SFPQ, SFRP1, SFT2D1, SFT2D2, SFT2D3, SGMS2, SGTB, SH3D19, SH3GLB1, SH3KBP1, SH3PXD2A, SHPRH, SHROOM2, SHTN1, SIAH1, SIAH2, SIK1, SIN3A, SIN3B, SINHCAF,
SIRT1, SIX4, SKA2, SKI, SLC11A2, SLC12A2, SLC12A6, SLC16A1, SLC16A3, SLC16A6, SLC17A5, SLC19A2, SLC1A2, SLC1A3, SLC22A23, SLC23A2, SLC25A12, SLC25A24, SLC25A36, SLC25A44, SLC26A2, SLC2A13, SLC30A1, SLC35B2, SLC35D1,
SLC35F1, SLC35F2, SLC35F3, SLC38A1, SLC38A2, SLC38A4, SLC39A1, SLC39A10, SLC39A14, SLC41A1, SLC44A1, SLC44A2, SLC4A7, SLC5A6, SLC66A2, SLC6A11, SLC6A15, SLC6A6, SLC7A1, SLC7A11, SLC7A5, SLC7A6, SLC8A1, SLC9A2, SLFN11,
SLK, SLMAP, SLTM, SMAD2, SMAD3, SMAD4, SMAD7, SMARCA2, SMARCAD1, SMARCD1, SMC3, SMCR8, SMG1, SMG8, SMIM14, SMIM29, SMNDC1, SMOC1, SMURF1, SNAP23, SNAP91, SNAPC1, SNAPC3, SNRNP48, SNRPE,
SNRPN, SNTB2, SNURF, SNX1, SNX13, SNX27, SNX3, SNX30, SNX4, SNX5, SNX6, SOBP, SOCS6, SON, SORT1, SOS2, SOWAHA, SOX11, SOX4, SOX5, SOX9, SP1, SP3, SPARC, SPAST,
SPATA2, SPATS2L, SPCS1, SPCS2, SPCS3, SPEN, SPIN1, SPOCK1, SPOCK3, SPPL3, SPRED1, SPRTN, SPRYD7, SPTBN1, SPTLC2, SPTSSB, SPTY2D1, SRGAP1, SRI, SRP9, SRPK2, SRPRB, SRRM1, SRRM4, SRSF1,
SRSF3, SRSF6, SS18, SS18L1, SSH1, SSH2, SSX2IP, ST3GAL2, ST3GAL5, STAG2, STAM2, STARD4, STARD7, STC1, STEAP2, STK17B, STK24, STK26, STK35, STK38, STK38L, STK39, STOM, STON1, STRN,
STRN3, STT3A, STX11, STX12, STX16, STX6, STXBP6, SUCLG2, SUDS3, SUMO2, SUN2, SURF4, SV2A, SV2B, SYNE1, SYNJ2BP, SYP, SYT16, SYT4, SYVN1, TAB3, TACC1, TAF11, TAF5L, TAF9B,
TANC1, TANC2, TAOK1, TAPT1, TARDBP, TBC1D25, TBC1D2B, TBC1D31, TBC1D32, TBL1X, TBL1XR1, TBP, TBR1, TBX15, TCEA1, TCF3, TCF4, TCF7L2, TDG, TEC, TEK, TENT5A, TENT5C, TET1, TET3,
TEX261, TFAP2A, TFDP1, TFDP2, TFPI, TFRC, TGFBR1, TGFBR2, TGFBR3, TGIF2, TGOLN2, THBD, THBS2, THOC7, THSD4, TIAL1, TIAM1, TIAM2, TIMCC, TIMM17A, TIMM17B, TIMP1, TIMP2, TIPARP, TIPIN,
TJAP1, TKT, TLE5, TM2D2, TM2D3, TM4SF1, TM9SF3, TM9SF4, TMA16, TMBIM6, TMCC3, TMCO1, TMED10, TMED2, TMED8, TMED9, TMEFF1, TMEM123, TMEM167A, TMEM170A, TMEM170B, TMEM181, TMEM184B, TMEM209, TMEM231,
TMEM234, TMEM245, TMEM248, TMEM263, TMEM33, TMEM38B, TMEM39A, TMEM41B, TMEM43, TMEM50A, TMEM65, TMEM87A, TMEM97, TMOD3, TMPO, TMPPE, TMT1A, TMX3, TNFRSF10B, TNFRSF1A, TNFSF9, TNKS, TNKS2, TNPO1, TNRC6A,
TNRC6B, TNRC6C, TOB2, TOGARAM1, TOMM20, TOMM5, TOMM70, TOP1, TOP2A, TOR1AIP2, TOR1B, TP53, TP53INP1, TP53INP2, TPCN1, TPD52, TPGS2, TPM1, TPM3, TRA2B, TRAF3, TRAM2, TRAPPC8, TRIB1, TRIB3,
TRIM11, TRIM2, TRIM33, TRIM5, TRIM9, TRIO, TRIP13, TRMT10A, TRPM7, TRUB1, TSC1, TSC22D1, TSC22D2, TSC22D3, TSLIG2, TSPAN13, TSPAN9, TSPYL1, TSPYL5, TTC3, TTC33, TTC39C, TTL, TTLL4, TTLL7,
TTPAL, TTYH3, TUB, TUBB2A, TUBB3, TULP4, TVP23C, TWF2, TXLNG, TXNRD1, TYW1, TYW5, U2SURP, UBA2, UBA52, UBAP2L, UBE2A, UBE2B, UBE2C, UBE2D3, UBE2G1, UBE2G2, UBE2I, UBE2L3, UBE2V1,
UBE2W, UBE2Z, UBE4A, UBL3, UBLCP1, UBP1, UBQLN2, UBR1, UBTF, UBXN4, UBXN7, UFM1, UGCG, UHMK1, UHRF2, UMPS, UNG, UNKL, UPF2, URI1, USP12, USP2, USP22, USP25, USP3,
USP31, USP33, USP34, USP37, USP46, USP47, USP53, USP7, USP9X, UTP14C, UTP25, UTRN, UXS1, VANGL1, VASP, VAV2, VBP1, VCF1, VDAC3, VEGFA, VEZF1, VGLL3, VHL, VKORC1L1, VMA21,
VMP1, VOPP1, VPS13A, VPS13C, VPS26A, VPS26C, VRK1, VSNL1, VTA1, WAC, WASL, WBP11, WDFY1, WDFY3, WDR33, WDR36, WDR37, WDR44, WDR45B, WDR76, WDR82, WDTC1, WEE1, WIZ, WNK1,
WNT5A, WSB1, WWC3, WWP2, XBP1, XIAP, XPO1, XPO4, XPOT, XRCC5, YAP1, YES1, YIPF6, YKT6, YOD1, YTHDC1, YTHDF2, YTHDF3, YWHAB, YWHAE, YWHAG, YWHAH, YWHAQ, YWHAZ, YY1,
YY1AP1, ZBED4, ZBED6, ZBTB10, ZBTB18, ZBTB33, ZBTB34, ZBTB39, ZBTB4, ZBTB41, ZBTB43, ZBTB44, ZBTB46, ZBTB47, ZC3H11A, ZC3H12C, ZC3H13, ZC3H14, ZCCHC14, ZCCHC2, ZCCHC3, ZDBF2, ZDHHC13, ZDHHC7, ZEB2,
ZFAND5, ZFC3H1, ZFHX3, ZFHX4, ZFP36L1, ZFP36L2, ZFR, ZFYVE21, ZHX1, ZHX2, ZHX3, ZIC5, ZKSCAN1, ZKSCAN5, ZMAT3, ZMYM2, ZMYND11, ZMYND8, ZNF12, ZNF134, ZNF14, ZNF17, ZNF189, ZNF207, ZNF217,
ZNF22, ZNF223, ZNF230, ZNF24, ZNF264, ZNF267, ZNF273, ZNF275, ZNF280C, ZNF280D, ZNF345, ZNF346, ZNF362, ZNF384, ZNF395, ZNF417, ZNF445, ZNF451, ZNF462, ZNF518A, ZNF543, ZNF587, ZNF609, ZNF615, ZNF621,
ZNF627, ZNF644, ZNF70, ZNF703, ZNF706, ZNF708, ZNF711, ZNF721, ZNF738, ZNF770, ZNF772, ZNF805, ZNF827, ZNRF2, ZNRF3, ZSCAN18, ZSCAN2, ZSCAN25, ZSWIM6, ZXDA, ZXDB, ZYG11B, ZYX
